Phenotype: abnormal tertiary ovarian follicle number
Species: Mus musculus
Database: Mouse Genome Informatics, Mammalian Phenotype annotations of single-gene genotypes
Description: abnormal numbers of the ovarian follicle in which the primary oocyte attains its full size and is surrounded by an extracellular glycoprotein layer (zona pellucida) that separates it from a peripheral layer of follicular cells permeated by one or more fluid-filled antra; the primary oocyte occupies the cumulus oophorus while the theca of the follicle develops into internal and external layers
Identifier: MP:0011127
Synonyms: abnormal antral follicle number; abnormal folliculus ovaricus tertiarius number; abnormal folliculus ovaricus vesiculosus number; abnormal Graafian follicle number; abnormal vesicular follicle of ovary number; abnormal vesicular ovarian follicle number
Parent terms: is a abnormal ovarian follicle number; is a abnormal tertiary ovarian follicle morphology
Child terms with annotated genes: increased tertiary ovarian follicle number (9); decreased tertiary ovarian follicle number (37)

Genes whose perturbation gives this phenotype (1):
- Taf4b (TATA-box binding protein associated factor 4b): Taf4b<tm1Rtj>/Taf4b<tm1Rtj> PMID:17207475

Further genes annotated to more specific terms (44):
- Nsmf (NMDA receptor synaptonuclear signaling and neuronal migration factor)
- E330023G01Rik (RIKEN cDNA E330023G01 gene)
- Hmmr (hyaluronan mediated motility receptor (RHAMM))
- Ahr (aryl-hydrocarbon receptor)
- Asah1 (N-acylsphingosine amidohydrolase 1)
- Gnrhr (gonadotropin releasing hormone receptor)
- Ptpn6 (protein tyrosine phosphatase, non-receptor type 6)
- Wdr11 (WD repeat domain 11)
- Fst (follistatin)
- Nfe2l2 (nuclear factor, erythroid derived 2, like 2)
- Prkaa1 (protein kinase, AMP-activated, alpha 1 catalytic subunit)
- Uchl1 (ubiquitin carboxy-terminal hydrolase L1)
- Zp2 (zona pellucida glycoprotein 2)
- Gclm (glutamate-cysteine ligase, modifier subunit)
- Grem2 (gremlin 2, DAN family BMP antagonist)
- Aqp4 (aquaporin 4)
- Polr3h (polymerase (RNA) III (DNA directed) polypeptide H)
- Zp3 (zona pellucida glycoprotein 3)
- Tgfbr3l (transforming growth factor, beta receptor III-like)
- Scaper (S phase cyclin A-associated protein in the ER)
- Agpat1 (1-acylglycerol-3-phosphate O-acyltransferase 1)
- Tiparp (TCDD-inducible poly(ADP-ribose) polymerase)
- Ggt1 (gamma-glutamyltransferase 1)
- Kit (Kit proto-oncogene receptor tyrosine kinase)
- Irs2 (insulin receptor substrate 2)
- Sry (sex determining region of Chr Y)
- Gas2 (growth arrest specific 2)
- Esr1 (estrogen receptor 1 (alpha))
- Eef2k (eukaryotic elongation factor-2 kinase)
- Sgpl1 (sphingosine phosphate lyase 1)
- Gpr149 (G protein-coupled receptor 149)
- Smad3 (SMAD family member 3)
- Csf1 (colony stimulating factor 1 (macrophage))
- Tm9sf5 (transmembrane 9 superfamily member 5)
- Amh (anti-Mullerian hormone)
- Hsf2bp (heat shock transcription factor 2 binding protein)
- Npc1 (NPC intracellular cholesterol transporter 1)
- Cpeb3 (cytoplasmic polyadenylation element binding protein 3)
- Cdkn1b (cyclin dependent kinase inhibitor 1B)
- Prop1 (paired like homeodomain factor 1)
- Sh2b1 (SH2B adaptor protein 1)
- Abhd2 (abhydrolase domain containing 2)
- Tbpl2 (TATA box binding protein like 2)
- Vrk1 (vaccinia related kinase 1)
